Methemoglobinemia
Homo sapiens, DisGeNET, all sources

UMLS: C0025637
Class: Disease or Syndrome

Score 0.3 or more (4):
- CYB5R3 (cytochrome b5 reductase 3)
- HBB (hemoglobin subunit beta)
- CYP1A2 (cytochrome P450 family 1 subfamily A member 2)
- HBA1 (hemoglobin subunit alpha 1)

Score 0.1 to 0.3 (2):
- HBG2 (hemoglobin subunit gamma 2)
- CYB5A (cytochrome b5 type A)

Score below 0.1, mostly text-mined (6):
G6PD, DLD, APRT, G6PC1, MFAP1, LINC01672
